# glycosaminoglycan biosynthetic process

Organism: Macaca mulatta
Source: Gene Ontology annotations
Aspect: biological process
Evidence codes: IBA biological aspect of ancestor; IEA electronic annotation

The chemical reactions and pathways resulting in the formation of glycosaminoglycans, any one of a group of linear polysaccharides composed of repeating disaccharide units.

Genes annotated directly (2):
- B3GALT6 (beta-1,3-galactosyltransferase 6): involved in, IBA; IEA
- UGDH (UDP-glucose 6-dehydrogenase): involved in, IBA; IEA

Genes annotated directly: involved in, IEA (12):
EXT1 UXS1 B4GALT7 HEXA LOC114673061 PXYLP1 HS3ST1 HS3ST3A1 B3GAT3 EXT2 TGDS HS3ST2

Further genes annotated to more specific terms (5):
- ABCC5 (ATP binding cassette subfamily C member 5)
- HAS1 (hyaluronan synthase 1)
- HAS2 (hyaluronan synthase 2)
- HAS3 (hyaluronan synthase 3)
- IL1B (interleukin 1 beta)

Identifier: GO:0006024
Synonyms: glycosaminoglycan anabolism; glycosaminoglycan biosynthesis; glycosaminoglycan formation; glycosaminoglycan synthesis
Parent terms: is a aminoglycan biosynthetic process; is a glycosaminoglycan metabolic process
Child terms with annotated genes: hyaluronan biosynthetic process (5)
